Organism: Mus musculus
Source: miEAA, NPInter mature

microRNAs (8):
mmu-miR-125a-3p, mmu-miR-125b-2-3p, mmu-miR-1839-3p, mmu-miR-1961, mmu-miR-351-5p, mmu-miR-6367, mmu-miR-6394, mmu-miR-98-5p

microRNA set: Hic2
